FISETIN
Homo sapiens, Probes & Drugs

Targets (62):
- ACHE (acetylcholinesterase (Yt blood group)): biochemical pActivity 7.92
- ALDH1A1 (aldehyde dehydrogenase 1 family member A1): biochemical pActivity 4.9
- ALOX12 (arachidonate 12-lipoxygenase, 12S type): biochemical pActivity 5.41
- ALOX15 (arachidonate 15-lipoxygenase): biochemical pActivity 5.7
- AMY1A (amylase alpha 1A): biochemical pActivity 4.71
- APEX1 (apurinic/apyrimidinic endodeoxyribonuclease 1): biochemical pActivity 6.05
- APP (amyloid beta precursor protein): biochemical pActivity 4.9
- ARG1 (arginase 1): biochemical pActivity 5.85
- AURKB (aurora kinase B): biochemical pActivity 5.58
- BCHE (butyrylcholinesterase): biochemical pActivity 4.05
- CASP1 (caspase 1): biochemical pActivity 4.7
- CASP7 (caspase 7): biochemical pActivity 4.75
- CCNB1 (cyclin B1): biochemical pActivity 6.1
- CCNB2 (cyclin B2): biochemical pActivity 6.1
- CCNB3 (cyclin B3): biochemical pActivity 6.1
- CDK1 (cyclin dependent kinase 1): biochemical pActivity 6.1
- CDK2 (cyclin dependent kinase 2): biochemical pActivity 5.3
- CDK5 (cyclin dependent kinase 5): biochemical pActivity 6.24
- CDK5R1 (cyclin dependent kinase 5 regulatory subunit 1): biochemical pActivity 6.24
- CDK6 (cyclin dependent kinase 6): inhibitor; biochemical pActivity 6.07
- CREBBP (CREB binding lysine acetyltransferase): biochemical pActivity 5.0
- CSNK2A1 (casein kinase 2 alpha 1): biochemical pActivity 6.46
- CSNK2A2 (casein kinase 2 alpha 2): biochemical pActivity 6.46
- CSNK2A3 (casein kinase 2 alpha 3): biochemical pActivity 6.46
- CSNK2B (casein kinase 2 beta): biochemical pActivity 6.46
- CYP2C9 (cytochrome P450 family 2 subfamily C member 9): biochemical pActivity 4.65
- CYP3A4 (cytochrome P450 family 3 subfamily A member 4): biochemical pActivity 4.5
- DPP3 (dipeptidyl peptidase 3): biochemical pActivity 4.6
- DXR: biochemical pActivity 5.46
- FABI: biochemical pActivity 6.0
- FABZ: biochemical pActivity 5.7
- FASN (fatty acid synthase): inhibitor
- FBXO3 (F-box protein 3): biochemical pActivity 4.6
- FFP: biochemical pActivity 4.4
- FTO (FTO alpha-ketoglutarate dependent dioxygenase): biochemical pActivity 5.04
- GLO1 (glyoxalase I): biochemical pActivity 4.88
- GSK3A (glycogen synthase kinase 3 alpha): biochemical pActivity 6.38
- GSK3B (glycogen synthase kinase 3 beta): biochemical pActivity 6.38
- HBB (hemoglobin subunit beta): biochemical pActivity 4.5
- HDAC6 (histone deacetylase 6): biochemical pActivity 5.64
- HPGD (15-hydroxyprostaglandin dehydrogenase): biochemical pActivity 4.78
- HSD17B10 (hydroxysteroid 17-beta dehydrogenase 10): biochemical pActivity 5.6
- HSD17B3 (hydroxysteroid 17-beta dehydrogenase 3): biochemical pActivity 4.49
- HSD17B8 (hydroxysteroid 17-beta dehydrogenase 8): biochemical pActivity 5.39
- IMPA1 (inositol monophosphatase 1): biochemical pActivity 4.95
- KDM4E (lysine demethylase 4E): biochemical pActivity 4.85
- KMT2A (lysine methyltransferase 2A): biochemical pActivity 4.6
- LMNA (lamin A/C): biochemical pActivity 4.65
- MAPK1 (mitogen-activated protein kinase 1): biochemical pActivity 5.0
- MAPK10 (mitogen-activated protein kinase 10): biochemical pActivity 5.59
- MAPK14 (mitogen-activated protein kinase 14): biochemical pActivity 5.57
- MAPT (microtubule associated protein tau): biochemical pActivity 5.03
- MEN1 (menin 1): biochemical pActivity 4.6
- PIM1 (Pim-1 proto-oncogene, serine/threonine kinase): biochemical pActivity 6.07
- PKM (pyruvate kinase M1/2): biochemical pActivity 6.05
- RECQL (RecQ like helicase): biochemical pActivity 5.5
- RPS6KA1 (ribosomal protein S6 kinase A1): biochemical pActivity 5.42
- RPS6KA2 (ribosomal protein S6 kinase A2): biochemical pActivity 6.05
- RPS6KA3 (ribosomal protein S6 kinase A3): biochemical pActivity 5.56
- SLCO2B1 (solute carrier organic anion transporter family member 2B1): cellular pActivity 5.17
- SYK (spleen associated tyrosine kinase): biochemical pActivity 4.82; cellular pActivity 4.72
- XDH (xanthine dehydrogenase): biochemical pActivity 5.36
